Set: Fatty Acid Omega Oxidation(Homo sapiens)
Species: Homo sapiens
Database: Harmonizome dataset WikiPathways Pathways 2014
Link: http://www.wikipathways.org/instance/WP206_r68882
Set type: pathway

Genes (15):
- ADH1A (alcohol dehydrogenase 1A (class I), alpha polypeptide)
- ADH1B (alcohol dehydrogenase 1B (class I), beta polypeptide)
- ADH1C (alcohol dehydrogenase 1C (class I), gamma polypeptide)
- ADH4 (alcohol dehydrogenase 4 (class II), pi polypeptide)
- ADH6 (alcohol dehydrogenase 6 (class V))
- ADH7 (alcohol dehydrogenase 7 (class IV), mu or sigma polypeptide)
- ALDH1A1 (aldehyde dehydrogenase 1 family member A1)
- ALDH2 (aldehyde dehydrogenase 2 family member)
- CYP1A1 (cytochrome P450 family 1 subfamily A member 1)
- CYP1A2 (cytochrome P450 family 1 subfamily A member 2)
- CYP2A6 (cytochrome P450 family 2 subfamily A member 6)
- CYP2D6 (cytochrome P450 family 2 subfamily D member 6 (gene/pseudogene))
- CYP2E1 (cytochrome P450 family 2 subfamily E member 1)
- CYP3A4 (cytochrome P450 family 3 subfamily A member 4)
- CYP4A11 (cytochrome P450 family 4 subfamily A member 11)
